Disease: mucopolysaccharidosis IV
Species: Caenorhabditis elegans
Database: Alliance of Genome Resources disease annotations
Description: A mucopolysaccharidosis characterized by a deficiency of the lysosomal enzymes galactose 6-sulfate sulfatase (Type A) or beta-galactosidase (Type B) needed to break down the keratan sulfate sugar chain.
Identifier: DOID:12804
Synonyms: deficiency of chondroitinsulphatase; deficiency of N-acetylgalactosamine-6-sulphatase; eccentro osteochondrodysplasia; eccentroosteochondrodysplasia; Eccentroosteochondrodysplasias; eccentro-osteochondrodysplasias
Parent terms: is a mucopolysaccharidosis
Child terms with annotated genes: mucopolysaccharidosis type IVB (1)
Evidence codes: IEA electronic annotation

Associated genes (2):
- sul-2 (Sulfatase N-terminal domain-containing protein): implicated via orthology, IEA based on Galns (Mmu)
- bgal-1 (Beta-galactosidase): implicated via orthology, IEA based on GLB1 (Hsa)
